Organism: Caenorhabditis elegans
Source: WormBase anatomy annotations

Genes expressed here (4):
- elt-6 (Transcription factor elt-6): WBPaper00004833
- hlh-2 (Helix-loop-helix protein hlh-2): WBPaper00002826
- pha-4 (Defective pharyngeal development protein 4): WBPaper00031983
- egl-18 (Putative transcription factor egl-18): WBPaper00004833

Genes expressed here: WBPaper00040986 (15):
ceh-21 ceh-41 dhhc-10 dpl-1 eef-1A.1 egl-27 fkh-4 glp-1 lin-26 nhr-49 R144.3 saeg-2 sdz-28 sup-37 zip-8

Structure: MSaaapa
embryonic cell
Identifier: WBbt:0006296
Parent terms: is a embryonic cell
